GO term: superoxide anion generation
Species: Homo sapiens
Database: Gene Ontology annotations
Description: The enzymatic generation of superoxide, the superoxide anion O2- (superoxide free radical), or any compound containing this species, by a cell in response to environmental stress, thereby mediating the activation of various stress-inducible signaling pathways.
Identifier: GO:0042554
Synonyms: superoxide release
Parent terms: is a superoxide metabolic process
Aspect: biological process
Evidence codes: IBA biological aspect of ancestor; IDA direct assay; IEA electronic annotation; IGI genetic interaction; IMP mutant phenotype; ISS sequence or structural similarity; NAS non-traceable author statement; TAS traceable author statement

Genes annotated directly (16):
- ALOX12 (arachidonate 12-lipoxygenase, 12S type): involved in, NAS PMID:15107407
- CYBA (cytochrome b-245 alpha chain): involved in, IMP PMID:2243141; IDA PMID:38355798; IBA; IEA
- CYBB (cytochrome b-245 beta chain): involved in, IDA PMID:12042318; TAS PMID:12716910; IDA PMID:15338276; IDA PMID:36241643; 3 more
- DUOX1 (dual oxidase 1): involved in, NAS PMID:10806195; IBA
- DUOX2 (dual oxidase 2): involved in, IGI with DUOXA1 PMID:22814254; IBA
- EDN1 (endothelin 1): involved in, IEA
- NCF1 (neutrophil cytosolic factor 1): acts upstream of or within positive effect, IMP PMID:2547247 | involved in, IDA PMID:38355798; TAS PMID:7938008; IBA
- NCF2 (neutrophil cytosolic factor 2): involved in, IDA PMID:38355798; TAS PMID:7938008; IMP (occurs in cytosol; part of neutrophil) PMID:8280052; IBA
- NCF4 (neutrophil cytosolic factor 4): involved in, IDA PMID:38355798; IMP (occurs in cytosol; part of neutrophil) PMID:8280052; IBA
- NOX1 (NADPH oxidase 1): involved in, IDA PMID:10485709; IMP PMID:18023288; IBA
- NOX4 (NADPH oxidase 4): involved in, IBA; IEA; ISS PMID:10869423
- NOX5 (NADPH oxidase 5): involved in, IDA PMID:11483596; IBA
- PRG3 (proteoglycan 3, pro eosinophil major basic protein 2): involved in, IDA PMID:10318872
- RAC1 (Rac family small GTPase 1): involved in, IDA PMID:38355798
- RAC2 (Rac family small GTPase 2): involved in, IDA PMID:38355798
- TAFA4 (TAFA chemokine like family member 4): involved in, ISS; IEA

Genes annotated directly: involved in, IBA (7):
- NCF1B (neutrophil cytosolic factor 1B (pseudogene))
- NCF1C (neutrophil cytosolic factor 1C (pseudogene))
- NOX3 (NADPH oxidase 3)
- NOXA1 (NADPH oxidase activator 1)
- NOXO1 (NADPH oxidase organizer 1)
- SH3PXD2A (SH3 and PX domains 2A)
- SH3PXD2B (SH3 and PX domains 2B)
